Organism: Saccharomyces cerevisiae
Source: YeastCyc, ConsensusPathDB

Genes (9):
UTR1 ALD6 HFD1 ALD4 ALD5 ALD2 YEF1 ALD3 POS5

Pathway: NAD/NADP-NADH/NADPH mitochondrial interconversion (yeast)
